Organism: Drosophila melanogaster
Source: FlyEnrichr library KEGG 2019
Set type: genes taking part in a curated pathway

Genes (41):
achi Actbeta babo CG15800 CG43089 Cul1 Cul6 Dad dpp E2f2 emc gbb Mad Med mts Myc nej Pp2A-29B put Rbf Rbf2 Rho1 rl Roc1a Roc1b
Rok S6k Sara sax SkpA SkpB SkpC SkpD SkpE SkpF Smox Smurf sog tkv vis wit

Set: TGF-beta signaling pathway
